GO term: ATP transmembrane transporter activity
Species: Xenopus laevis
Database: Gene Ontology annotations
Description: Enables the transfer of ATP, adenosine triphosphate, from one side of a membrane to the other.
Identifier: GO:0005347
Parent terms: is a adenine nucleotide transmembrane transporter activity; is a purine ribonucleotide transmembrane transporter activity
Child terms with annotated genes: ATP:ADP antiporter activity (5); ATP:phosphate antiporter activity (2)
Aspect: molecular function
Evidence codes: ISS sequence or structural similarity

Genes annotated directly (1):
- slc25a42.S (solute carrier family 25 member 42 S homeolog): enables, ISS

Further genes annotated to more specific terms (7):
slc25a24.L, slc25a24.S, slc25a4.L, slc25a4.S, slc25a47.L, slc25a5.L, slc25a5.S
